# ONS-76

Organism: Homo sapiens
Source: Harmonizome dataset GDSC Cell Line Gene Expression Profiles
Set type: cell line
Association: gene-cell line associations by differential expression of gene across cell lines
Measurement: gene expression by microarray

High expression (83):
- COL4A6 (collagen type IV alpha 6 chain)
- TP63 (tumor protein p63)
- CX3CL1 (C-X3-C motif chemokine ligand 1)
- KRT75 (keratin 75)
- RBBP8 (RB binding protein 8, endonuclease)
- TP53TG1 (TP53 target 1)
- CRLF1 (cytokine receptor like factor 1)
- STX6 (syntaxin 6)
- LEFTY1 (left-right determination factor 1)
- CREG1 (cellular repressor of E1A stimulated genes 1)
- COL4A5 (collagen type IV alpha 5 chain)
- HAS2 (hyaluronan synthase 2)
- CXCL6 (C-X-C motif chemokine ligand 6)
- HSPG2 (heparan sulfate proteoglycan 2)
- OTUB2 (OTU deubiquitinase, ubiquitin aldehyde binding 2)
- FMO3 (flavin containing dimethylaniline monoxygenase 3)
- LPAR6 (lysophosphatidic acid receptor 6)
- MMP10 (matrix metallopeptidase 10)
- NDE1 (nudE neurodevelopment protein 1)
- LRP1B (LDL receptor related protein 1B)
- PTGS2 (prostaglandin-endoperoxide synthase 2)
- IGSF3 (immunoglobulin superfamily member 3)
- CFHR2 (complement factor H related 2)
- ZNF117 (zinc finger protein 117)
- JAG1 (jagged canonical Notch ligand 1)
- DST (dystonin)
- HSD17B3 (hydroxysteroid 17-beta dehydrogenase 3)
- AP2B1 (adaptor related protein complex 2 subunit beta 1)
- CXCL10 (C-X-C motif chemokine ligand 10)
- SNN (stannin)
- RFX3 (regulatory factor X3)
- ZNF337 (zinc finger protein 337)
- CACNB4 (calcium voltage-gated channel auxiliary subunit beta 4)
- MMP1 (matrix metallopeptidase 1)
- CLCA2 (chloride channel accessory 2)
- BLCAP (BLCAP apoptosis inducing factor)
- NGF (nerve growth factor)
- FEZ1 (fasciculation and elongation protein zeta 1)
- CELSR2 (cadherin EGF LAG seven-pass G-type receptor 2)
- KCNJ2 (potassium inwardly rectifying channel subfamily J member 2)
- FABP4 (fatty acid binding protein 4)
- PCYOX1L (prenylcysteine oxidase 1 like)
- CORO2A (coronin 2A)
- NTRK2 (neurotrophic receptor tyrosine kinase 2)
- PTHLH (parathyroid hormone like hormone)
- NDUFA8 (NADH:ubiquinone oxidoreductase subunit A8)
- CALML3 (calmodulin like 3)
- SPINK5 (serine peptidase inhibitor Kazal type 5)
- GM2A (ganglioside GM2 activator)
- PLEKHA1 (pleckstrin homology domain containing A1)
- PCDH7 (protocadherin 7)
- ICAM5 (intercellular adhesion molecule 5)
- SAA1 (serum amyloid A1)
- KLRC3 (killer cell lectin like receptor C3)
- EGR3 (early growth response 3)
- XYLT2 (xylosyltransferase 2)
- SHC1 (SHC adaptor protein 1)
- ICAM4 (intercellular adhesion molecule 4 (Landsteiner-Wiener blood group))
- SYPL1 (synaptophysin like 1)
- ACP6 (acid phosphatase 6, lysophosphatidic)
- ALDH4A1 (aldehyde dehydrogenase 4 family member A1)
- FNDC3B (fibronectin type III domain containing 3B)
- CLSTN1 (calsyntenin 1)
- DTX2P1-UPK3BP1-PMS2P11 (DTX2P1-UPK3BP1-PMS2P11 readthrough, transcribed pseudogene)
- PCDHB12 (protocadherin beta 12)
- FLRT3 (fibronectin leucine rich transmembrane protein 3)
- LIPA (lipase A, lysosomal acid type)
- SNX7 (sorting nexin 7)
- SEMA3F (semaphorin 3F)
- FOXP1 (forkhead box P1)
- DDR1 (discoidin domain receptor tyrosine kinase 1)
- CROT (carnitine O-octanoyltransferase)
- CHPF (chondroitin polymerizing factor)
- AADAC (arylacetamide deacetylase)
- CDH5 (cadherin 5)
- SLC1A3 (solute carrier family 1 member 3)
- PALMD (palmdelphin)
- TNIP3 (TNFAIP3 interacting protein 3)
- ABCA1 (ATP binding cassette subfamily A member 1)
- ANOS1 (anosmin 1)
- COLGALT1 (collagen beta(1-O)galactosyltransferase 1)
- CELSR1 (cadherin EGF LAG seven-pass G-type receptor 1)
- LRIG1 (leucine rich repeats and immunoglobulin like domains 1)

Low expression (326):
TAX1BP3, CTNS, ZW10, SLC16A10, USP5, USH1C, DOK2, RCHY1, PTGIS, ADORA2A, ENOSF1, CLSTN2, VIPR2, TXNRD1, SLC8A1, FGF4, PIP, HAO1, ACACB, KLK10, PPIE, PHF11, NR1I2, CYP3A43, PTER,
CUL5, FUT9, SLC26A1, TBR1, ADM2, MYH8, RIMS2, NIPA2, TIMM8B, LRRN3, ADIPOQ, PRLR, ABCD2, COL1A1, NEUROD6, COXFA4L2, CACNA1A, DRC9, RAPSN, PDZRN3, PSG3, GRIA3, OR51E2, ANKRD53, RNASE1,
NEUROD4, GAD2, ZC3H15, IFNA4, CXCL1, SLC45A2, RGS6, UPK2, RFPL3S, SEMA4D, APOA1, IFNB1, SLC16A5, LTBR, MARCO, SNAP91, LRRC61, HTR1D, TNFRSF10C, PCDHB17P, DLK2, NPAT, H2BC15, OR1A1, DAPK3,
CYP27A1, RASGRP2, CLXN, BMP2K, H2BC3, CCIN, RETN, CFAP44, SCEL, GAB2, DDX10, IL37, HHEX, GTF2F1, TM4SF20, ABCA4, ADGRE2, RAPGEF4, HPR, IFNA21, TGM5, ALPL, BTN1A1, NDEL1, PDK4,
ZBTB7B, GIPR, ATXN2, SETD3, H4C7, LPAR4, ATF1, KIR2DS5, ACTL8, CLEC2D, SSNA1, MMP27, ITIH3, TNFRSF11A, PRDM14, RUVBL2, IGHD, CCDC93, RASL10A, USP6, ANO2, ALG9, RAB40A, DLG3, F7,
PROP1, CSN2, ADD2, NPPB, NEU3, ABCC8, MRAS, ACAT1, SIK2, ENPEP, KIR2DL1, SFTPD, MAGEA8, VSX1, ADAM30, PDC, CAB39L, MAN2A2, DGKG, PPP2R1B, DNAI1, FASLG, ALDH1L1, MRPS18C, PSG6,
LGI1, CPN1, KCNA10, MPPED1, ANKLE2, MGAT3, KCNF1, VENTX, ACP3, TLN2, LOC202181, KCNN1, LACTB2, ITGAX, VIP, CACNA1I, OR2C1, LCN1, PMPCA, DLEC1, PRDM4, SORBS1, RIBC2, DGKE, CFD,
RXFP3, HLA-DOB, PAX4, XRCC1, OSBPL7, KCND3, LGALS2, RYR2, APC2, TAAR5, ZBTB16, SLCO4C1, GRK3, OTUD7B, USP9Y, HRK, IGHM, GPR65, UNC13A, BPNT1, FGF18, TNNT2, ASCL3, KLK1, BSPRY,
B4GALT4, BIRC2, KCNG2, NAAA, SFRP1, INPP5J, THBS2, ODAM, FAAH, CDKL2, OTOF, GCM1, HSPA1A, LIN7A, REN, AGTR1, TRAPPC10, MS4A4A, GFI1B, TRAT1, GPR52, FMO5, SH2D2A, CYP26A1, CBLC,
MYF6, CCDC82, IL36R, ADAM3A, PHF8, TEKT2, RIPPLY3, PHKG1, SCNN1D, WASHC4, SEMA3E, SDS, H1-5, GNLY, TESC, SHOX, EPHB6, NR1I3, ANGPTL7, DCUN1D2, GAPVD1, SOSTDC1, DELEC1, RNF41, TACR1,
ZNF280D, DCAF11, CRYM, ATM, SEPTIN6, TH, PREB, INSL4, NPR1, AKAP5, FBLN2, DDX43, RPL39L, TAS2R9, CACNA1H, FOXB1, EVI2A, CFHR5, IGHMBP2, MEIS3P1, CD7, MPO, SNTB1, COQ2, DNASE1,
IL17A, CAV3, SNX1, GABRQ, APOB, NTSR2, MLXIP, FDX1, ZNF165, MFAP2, DOK5, OAZ2, NLGN3, HOXB8, ENOX2, LMAN1L, SENP3, RPP25, SLC9A3, FSTL4, FCER1A, BFSP2, FPR3, GUCY2C, CABP2,
GRID2, ABCC6, HGFAC, SOX14, SCN11A, PPM1E, QPCT, SLC35A1, CRYBA2, FRY, PROC, TBXT, MAGEC2, MYBPC3, GNMT, DDX3Y, SYTL2, FXYD6, SAE1, RUNDC3A, ASB4, AZGP1, UBE4A, NR2E3, SLC44A4,
CTNNA3
